dCTP deaminase activity
Escherichia coli K-12, Gene Ontology annotations

Catalysis of the reaction: dCTP + H2O + H+ = dUTP + NH4+.

Identifier: GO:0008829
Parent terms: is a hydrolase activity, acting on carbon-nitrogen (but not peptide) bonds, in cyclic amidines; is a deaminase activity
Aspect: molecular function
Evidence codes: EXP inferred from experiment; IBA biological aspect of ancestor; IDA direct assay; IEA electronic annotation; IMP mutant phenotype

Genes annotated directly (1):
- dcd (dCTP deaminase): enables, IDA PMID:1324907; IDA PMID:15539408; EXP PMID:17651436; EXP PMID:17996716; 3 more
